Organism: Homo sapiens
Source: Enrichr
Each entry lists genes associated with a disease.

PLAU, TNF, NOS2, S100B, MMP9, MYL9, MYLK (Cytotoxic Brain Edema)
PLAU, TNF, NOS2, S100B, MMP9, MYL9, MYLK (Cytotoxic Cerebral Edema)
IDH1, IDH2, L2HGDH, D2HGDH, EPHA3 (D-2-hydroxyglutaric aciduria)
TRMU, MT-CO1, MT-TS1, MT-ND4, NR4A2 (DEAFNESS, AMINOGLYCOSIDE-INDUCED)
GSDME, EPB41L4B, MAMLD1, KTN1, HOXA1, NUP42 (DEAFNESS, AUTOSOMAL DOMINANT 5 (disorder))
BBS1, SDHAF2, HLA-DQB1, IDDM4, INS (DIABETES MELLITUS, INSULIN-DEPENDENT, 4)
EPCAM, GSTK1, GSTM1, MAPT, SPINT2, SLCO6A1, TARDBP, TMEM106B (DIARRHEA 5, WITH TUFTING ENTEROPATHY, CONGENITAL)
TOR1A, GRM5, GCH1, THAP1, SLC6A3 (DYSTONIA 1, TORSION, AUTOSOMAL DOMINANT)
TH, CSF2, GCH1, PRL, LAMC2, SLC6A3 (DYSTONIA, DOPA-RESPONSIVE, WITH OR WITHOUT HYPERPHENYLALANINEMIA, AUTOSOMAL RECESSIVE (disorder))
WHRN, OPA1, CLC, MYO7A, POLG2 (Deaf-Blind Disorders)
MT-TH, TRMU, MT-CO1, TFB1M, MT-TS1, NR4A2 (Deafness, Sensorineural, Autosomal-Mitochondrial Type)
SAR1B, PANK2, APOC3, ANGPTL3, APOA5, MSMO1, APOB, CCT5 (Decreased LDL)
GRIN3A, GRIA3, GRIA1, GRIK2, SHBG (Decreased Libido)
CASP8, MAGT1, LEP, EPG5, LEPR, CD40LG (Decreased T cell activation)
DGUOK, SUCLA2, BOLA3, NFU1, GFER, TK2 (Decreased activities of mitochondrial-encoded respiratory chain complexes)
ACAD9, TXN2, TSFM, ISCU, SLC25A26, EARS2 (Decreased activity of mitochondrial complex I)
DGUOK, SUCLA2, BOLA3, NFU1, GFER, TK2 (Decreased activity of mitochondrial respiratory chain)
DGUOK, SUCLA2, BOLA3, NFU1, GFER, TK2 (Decreased activity of mitochondrial respiratory complexes)
PDP1, PDHA1, GLRX5, PDHX, DLAT (Decreased activity of the pyruvate dehydrogenase complex)
LMBRD1, ABCD4, MMAB, MMAA, MMACHC, MMADHC (Decreased adenosylcobalamin)
COL1A2, LMNA, COL1A1, CRTAP, ALPL, WNT7A, ZMPSTE24, FGFR2 (Decreased calvarial ossification)
EIF2B5, EIF2B4, EIF2B3, EIF2B2, EIF2B1 (Decreased circulating progesterone)
CYP17A1, POR, AIP, CDH23, CYP11B1, HSD3B2, CYB5A, MEN1 (Decreased fertility in males)
G6PC1, MUC1, ITGA3, BSND, CLCNKB, CLCNKA, SLC37A4, AGXT (Decreased glomerular filtration rate)
SLC25A38, GLRX5, SLC11A2, TRNT1, STEAP3 (Decreased mean corpuscular volume)
LMBRD1, MTRR, MTR, MMACHC, MMADHC (Decreased methionine synthase activity)
LMBRD1, MTRR, MTR, MMACHC, MMADHC (Decreased methylcobalamin)
MAGT1, LEP, EPG5, ATM, LEPR, IL2RG (Decreased number of CD4+ T cells)
SFRP4, FLNA, COL11A1, TRIM37, AGA, ALX3, RUNX2 (Decreased pneumatization of frontal sinus)
SLC33A1, AP1S1, COG2, CP, VMA12 (Decreased serum ceruloplasmin)
DCAF17, GHR, MCTP2, IGFALS, GHSR (Decreased serum insulin-like growth factor 1)
LMNA, LIPE, LEP, AKT2, CIDEC, LEPR, AGPAT2, BSCL2 (Decreased serum leptin)
CYP17A1, DCAF17, DHH, POR, LHB, CYB5A (Decreased serum testosterone level)
LMNA, CEP120, DYM, ZMPSTE24, FIG4 (Decreased size of facial bones)
CYP17A1, DCAF17, DHH, POR, LHB, CYB5A (Decreased testosterone level)
SUZ12, EED, NSD1, HRAS, EZH2 (Deep-set nails)
DDB2, ERCC4, ERCC5, ERCC2, XPA, ERCC6, XPC (Defective DNA repair after ultraviolet radiation damage)
HADHB, OXCT1, ACAT1, ACAA2, ACAA1, ACAT2 (Deficiency of acetyl-CoA acetyltransferase)
TGFB1, AK4, ACADS, NME1, SERPINA5, VEGFA (Deficiency of butyryl-CoA dehydrogenase)
GALK1, GALT, GALE, GK, PMVK, MTUS1 (Deficiency of galactokinase)

Collection: DisGeNET
